gonadotropin secretion (GO:0032274)
Homo sapiens, miEAA, GO Annotations indirect mature

microRNAs (93):
hsa-miR-3184-5p, hsa-miR-6130, hsa-miR-8080, hsa-miR-30e-3p, hsa-miR-4728-5p, hsa-miR-7515, hsa-miR-6799-5p, hsa-miR-6847-5p, hsa-miR-6761-5p, hsa-miR-4475, hsa-miR-149-3p, hsa-miR-4731-5p, hsa-miR-3942-3p, hsa-miR-4439, hsa-miR-7854-3p, hsa-miR-922, hsa-miR-1827, hsa-miR-5703, hsa-miR-1321, hsa-miR-6813-5p, hsa-miR-1236-5p, hsa-miR-4513, hsa-miR-4510, hsa-miR-6781-5p, hsa-miR-4756-5p,
hsa-miR-5787, hsa-miR-6820-3p, hsa-miR-3612, hsa-miR-4534, hsa-miR-6857-3p, hsa-miR-3154, hsa-miR-6512-3p, hsa-miR-134-5p, hsa-miR-3136-5p, hsa-miR-4457, hsa-miR-3118, hsa-miR-6746-5p, hsa-miR-1-3p, hsa-miR-6127, hsa-miR-26b-5p, hsa-miR-6762-5p, hsa-miR-3179, hsa-miR-3199, hsa-miR-3202, hsa-miR-1227-5p, hsa-miR-6878-5p, hsa-miR-4505, hsa-miR-4443, hsa-miR-30a-3p, hsa-miR-125a-5p,
hsa-miR-4516, hsa-miR-6129, hsa-miR-6085, hsa-miR-759, hsa-miR-124-3p, hsa-miR-4257, hsa-miR-6845-5p, hsa-miR-4717-5p, hsa-miR-7855-5p, hsa-miR-6770-5p, hsa-miR-6855-3p, hsa-miR-6720-5p, hsa-miR-8082, hsa-miR-4802-5p, hsa-miR-4434, hsa-miR-423-5p, hsa-miR-762, hsa-miR-128-2-5p, hsa-miR-8052, hsa-miR-4515, hsa-miR-30d-3p, hsa-miR-4476, hsa-miR-2467-3p, hsa-miR-6873-5p, hsa-miR-650,
hsa-miR-196b-3p, hsa-miR-3689d, hsa-miR-92a-3p, hsa-miR-6785-5p, hsa-miR-6133, hsa-miR-484, hsa-miR-4755-3p, hsa-miR-6876-5p, hsa-miR-3180-5p, hsa-miR-4739, hsa-miR-128-1-5p, hsa-miR-16-5p, hsa-miR-4688, hsa-miR-3164, hsa-miR-6849-3p, hsa-miR-6883-5p, hsa-miR-5586-3p, hsa-miR-6851-5p
